microRNA set: Acute myeloid leukemia
Species: Homo sapiens
Database: miEAA, MNDR precursor

microRNAs (429):
hsa-let-7a-1, hsa-let-7a-2, hsa-let-7a-3, hsa-let-7b, hsa-let-7c, hsa-let-7d, hsa-let-7e, hsa-let-7f-1, hsa-let-7f-2, hsa-let-7g, hsa-let-7i, hsa-mir-1-1, hsa-mir-1-2, hsa-mir-100, hsa-mir-101-1, hsa-mir-101-2, hsa-mir-103b-1, hsa-mir-103b-2, hsa-mir-105-1, hsa-mir-105-2, hsa-mir-106a, hsa-mir-106b, hsa-mir-10a, hsa-mir-10b, hsa-mir-1179,
hsa-mir-1181, hsa-mir-1183, hsa-mir-1202, hsa-mir-1207, hsa-mir-122, hsa-mir-1224, hsa-mir-1227, hsa-mir-1228, hsa-mir-1229, hsa-mir-1231, hsa-mir-1233-1, hsa-mir-1233-2, hsa-mir-1234, hsa-mir-124-1, hsa-mir-124-2, hsa-mir-124-3, hsa-mir-1245a, hsa-mir-1245b, hsa-mir-1246, hsa-mir-1249, hsa-mir-1256, hsa-mir-1258, hsa-mir-125a, hsa-mir-125b-1, hsa-mir-125b-2,
hsa-mir-126, hsa-mir-1260a, hsa-mir-1266, hsa-mir-127, hsa-mir-1271, hsa-mir-1273c, hsa-mir-128-2, hsa-mir-1285-1, hsa-mir-1285-2, hsa-mir-1286, hsa-mir-129-1, hsa-mir-129-2, hsa-mir-1293, hsa-mir-1296, hsa-mir-1297, hsa-mir-1299, hsa-mir-1301, hsa-mir-1302-1, hsa-mir-1302-2, hsa-mir-1302-3, hsa-mir-1302-4, hsa-mir-1302-5, hsa-mir-1302-6, hsa-mir-1302-7, hsa-mir-1302-8,
hsa-mir-1303, hsa-mir-1305, hsa-mir-130a, hsa-mir-1322, hsa-mir-1323, hsa-mir-133a-2, hsa-mir-135a-1, hsa-mir-135a-2, hsa-mir-136, hsa-mir-138-1, hsa-mir-138-2, hsa-mir-141, hsa-mir-142, hsa-mir-143, hsa-mir-144, hsa-mir-145, hsa-mir-1469, hsa-mir-146a, hsa-mir-146b, hsa-mir-1471, hsa-mir-147b, hsa-mir-150, hsa-mir-151a, hsa-mir-151b, hsa-mir-153-1,
hsa-mir-153-2, hsa-mir-154, hsa-mir-155, hsa-mir-15a, hsa-mir-15b, hsa-mir-17, hsa-mir-181a-1, hsa-mir-181a-2, hsa-mir-181b-1, hsa-mir-181b-2, hsa-mir-181c, hsa-mir-181d, hsa-mir-1827, hsa-mir-183, hsa-mir-185, hsa-mir-186, hsa-mir-18a, hsa-mir-18b, hsa-mir-1909, hsa-mir-190a, hsa-mir-190b, hsa-mir-1915, hsa-mir-192, hsa-mir-193a, hsa-mir-193b,
hsa-mir-194-2, hsa-mir-196a-1, hsa-mir-196b, hsa-mir-197, hsa-mir-199a-2, hsa-mir-199b, hsa-mir-19a, hsa-mir-19b-1, hsa-mir-19b-2, hsa-mir-200a, hsa-mir-200b, hsa-mir-200c, hsa-mir-203a, hsa-mir-205, hsa-mir-206, hsa-mir-208a, hsa-mir-208b, hsa-mir-20a, hsa-mir-211, hsa-mir-2110, hsa-mir-212, hsa-mir-215, hsa-mir-216a, hsa-mir-216b, hsa-mir-217,
hsa-mir-218-2, hsa-mir-221, hsa-mir-222, hsa-mir-223, hsa-mir-224, hsa-mir-2355, hsa-mir-24-1, hsa-mir-24-2, hsa-mir-25, hsa-mir-26a-1, hsa-mir-26a-2, hsa-mir-27a, hsa-mir-27b, hsa-mir-2861, hsa-mir-297, hsa-mir-298, hsa-mir-299, hsa-mir-29a, hsa-mir-29b-1, hsa-mir-29b-2, hsa-mir-300, hsa-mir-301a, hsa-mir-301b, hsa-mir-302e, hsa-mir-302f,
hsa-mir-30c-1, hsa-mir-30c-2, hsa-mir-30e, hsa-mir-3130-1, hsa-mir-3130-2, hsa-mir-3148, hsa-mir-3151, hsa-mir-3179-1, hsa-mir-3179-2, hsa-mir-3179-3, hsa-mir-3186, hsa-mir-3196, hsa-mir-32, hsa-mir-320b-2, hsa-mir-320c-2, hsa-mir-320d-2, hsa-mir-320e, hsa-mir-323a, hsa-mir-323b, hsa-mir-328, hsa-mir-329-1, hsa-mir-329-2, hsa-mir-331, hsa-mir-337, hsa-mir-338,
hsa-mir-33b, hsa-mir-340, hsa-mir-342, hsa-mir-346, hsa-mir-34a, hsa-mir-34b, hsa-mir-361, hsa-mir-363, hsa-mir-365a, hsa-mir-365b, hsa-mir-370, hsa-mir-374b, hsa-mir-376a-2, hsa-mir-376b, hsa-mir-376c, hsa-mir-377, hsa-mir-378a, hsa-mir-378b, hsa-mir-378c, hsa-mir-378d-1, hsa-mir-378d-2, hsa-mir-378e, hsa-mir-378f, hsa-mir-378g, hsa-mir-378h,
hsa-mir-378i, hsa-mir-381, hsa-mir-382, hsa-mir-384, hsa-mir-3940, hsa-mir-410, hsa-mir-411, hsa-mir-421, hsa-mir-423, hsa-mir-424, hsa-mir-4257, hsa-mir-4306, hsa-mir-431, hsa-mir-448, hsa-mir-449a, hsa-mir-449b, hsa-mir-449c, hsa-mir-450a-2, hsa-mir-450b, hsa-mir-451a, hsa-mir-451b, hsa-mir-455, hsa-mir-483, hsa-mir-484, hsa-mir-486-1,
hsa-mir-487a, hsa-mir-487b, hsa-mir-488, hsa-mir-489, hsa-mir-490, hsa-mir-491, hsa-mir-492, hsa-mir-494, hsa-mir-495, hsa-mir-496, hsa-mir-499a, hsa-mir-499b, hsa-mir-500b, hsa-mir-503, hsa-mir-504, hsa-mir-505, hsa-mir-506, hsa-mir-507, hsa-mir-508, hsa-mir-509-1, hsa-mir-509-2, hsa-mir-509-3, hsa-mir-510, hsa-mir-512-1, hsa-mir-512-2,
hsa-mir-513a-1, hsa-mir-513b, hsa-mir-513c, hsa-mir-514a-1, hsa-mir-514a-2, hsa-mir-514a-3, hsa-mir-515-1, hsa-mir-515-2, hsa-mir-516a-1, hsa-mir-516a-2, hsa-mir-516b-1, hsa-mir-516b-2, hsa-mir-517a, hsa-mir-517c, hsa-mir-518a-1, hsa-mir-518a-2, hsa-mir-518b, hsa-mir-518c, hsa-mir-518e, hsa-mir-518f, hsa-mir-519a-1, hsa-mir-519a-2, hsa-mir-519b, hsa-mir-519c, hsa-mir-519d,
hsa-mir-519e, hsa-mir-520a, hsa-mir-520b, hsa-mir-520c, hsa-mir-520d, hsa-mir-520e, hsa-mir-520f, hsa-mir-520g, hsa-mir-520h, hsa-mir-521-1, hsa-mir-521-2, hsa-mir-522, hsa-mir-523, hsa-mir-524, hsa-mir-525, hsa-mir-526a-1, hsa-mir-526a-2, hsa-mir-526b, hsa-mir-527, hsa-mir-539, hsa-mir-542, hsa-mir-544a, hsa-mir-544b, hsa-mir-548a-1, hsa-mir-548a-2,
hsa-mir-548a-3, hsa-mir-548b, hsa-mir-548c, hsa-mir-548d-1, hsa-mir-548d-2, hsa-mir-550a-1, hsa-mir-550a-2, hsa-mir-550a-3, hsa-mir-550b-1, hsa-mir-550b-2, hsa-mir-551a, hsa-mir-552, hsa-mir-557, hsa-mir-561, hsa-mir-564, hsa-mir-567, hsa-mir-569, hsa-mir-570, hsa-mir-571, hsa-mir-572, hsa-mir-574, hsa-mir-577, hsa-mir-583, hsa-mir-584, hsa-mir-590,
hsa-mir-591, hsa-mir-592, hsa-mir-593, hsa-mir-595, hsa-mir-596, hsa-mir-598, hsa-mir-599, hsa-mir-600, hsa-mir-601, hsa-mir-602, hsa-mir-603, hsa-mir-605, hsa-mir-608, hsa-mir-610, hsa-mir-612, hsa-mir-614, hsa-mir-615, hsa-mir-616, hsa-mir-617, hsa-mir-621, hsa-mir-622, hsa-mir-624, hsa-mir-625, hsa-mir-628, hsa-mir-629,
hsa-mir-630, hsa-mir-632, hsa-mir-633, hsa-mir-636, hsa-mir-637, hsa-mir-638, hsa-mir-640, hsa-mir-642a, hsa-mir-642b, hsa-mir-646, hsa-mir-647, hsa-mir-648, hsa-mir-650, hsa-mir-652, hsa-mir-655, hsa-mir-657, hsa-mir-658, hsa-mir-659, hsa-mir-661, hsa-mir-663a, hsa-mir-668, hsa-mir-671, hsa-mir-675, hsa-mir-7-1, hsa-mir-7-2,
hsa-mir-7-3, hsa-mir-708, hsa-mir-711, hsa-mir-718, hsa-mir-744, hsa-mir-758, hsa-mir-760, hsa-mir-765, hsa-mir-766, hsa-mir-767, hsa-mir-873, hsa-mir-874, hsa-mir-885, hsa-mir-9-2, hsa-mir-9-3, hsa-mir-922, hsa-mir-92a-1, hsa-mir-92a-2, hsa-mir-92b, hsa-mir-933, hsa-mir-938, hsa-mir-941-3, hsa-mir-941-4, hsa-mir-942, hsa-mir-944,
hsa-mir-95, hsa-mir-96, hsa-mir-98, hsa-mir-99a
